negative regulation of lamellipodium assembly
Bos taurus, Gene Ontology annotations

Any process that decreases the rate, frequency or extent of the formation of a lamellipodium, a thin sheetlike extension of the surface of a migrating cell.

Identifier: GO:0010593
Parent terms: is a regulation of lamellipodium assembly; is a negative regulation of plasma membrane bounded cell projection assembly; is a negative regulation of lamellipodium organization
Regulates: negatively regulates lamellipodium assembly
Aspect: biological process
Evidence codes: IEA electronic annotation; ISS sequence or structural similarity

Genes annotated directly (1):
- HRG (histidine rich glycoprotein): involved in, IEA; ISS
